SEC61G
Homo sapiens, miEAA, miRTarBase mature

microRNAs (2):
hsa-miR-1260b hsa-miR-26b-5p
